Organism: Mus musculus
Source: Alliance of Genome Resources disease annotations
Evidence codes: IEA electronic annotation; TAS traceable author statement

Associated genes (3):
- Iqcb1 (IQ calmodulin-binding motif containing 1): implicated via orthology, IEA based on IQCB1 (Hsa)
- Rpgr: implicated, TAS PMID:21546531; TAS (Tg(CAG-Rpgr)mRDefWrght) PMID:21546531; TAS (Rpgr<tm1Tili>) PMID:10725384; 1 more | implicated via orthology, IEA based on RPGR (Hsa), rpgra (Dre)
- Rpgrip1l (Rpgrip1-like): implicated via orthology, IEA based on RPGRIP1L (Hsa)

Disease: retinitis pigmentosa 3
A retinitis pigmentosa that has material basis in mutation in the RPGR gene on chromosome Xp11.
Identifier: DOID:0110414
Synonyms: choroidoretinal degeneration with retinal reflex in heterozygous women; Progressive retinal atrophy, X-linked, type 1; Progressive retinal atrophy, X-linked, type 2; retinitis pigmentosa 15; RP15; RP3
Parent terms: is a X-linked monogenic disease; is a retinitis pigmentosa
